PMC4070589-NIHMS573166-supplement-1.pdf-15-TP53 TP53
Homo sapiens, Enrichr library Rummagene transcription factors

Study: PMC4070589
Set type: gene sets mined from supplementary tables of open-access papers
Resource: https://rummagene.com/

Genes (43):
- ACVR1B (activin A receptor type 1B)
- AICDA (activation induced cytidine deaminase)
- ALG10 (ALG10 alpha-1,2-glucosyltransferase)
- ALG10B (ALG10 alpha-1,2-glucosyltransferase B)
- ANKRD28 (ankyrin repeat domain 28)
- CC2D2B (coiled-coil and C2 domain containing 2B)
- CCDC186 (coiled-coil domain containing 186)
- DIAPH3 (diaphanous related formin 3)
- DNAH5 (dynein axonemal heavy chain 5)
- EGFR (epidermal growth factor receptor)
- ELAC2 (elaC ribonuclease Z 2)
- ERBB4 (erb-b2 receptor tyrosine kinase 4)
- FHIP1A (FHF complex subunit HOOK interacting protein 1A)
- HEPHL1 (hephaestin like 1)
- HNRNPUL1 (heterogeneous nuclear ribonucleoprotein U like 1)
- HTR2C (5-hydroxytryptamine receptor 2C)
- IQUB (IQ motif and ubiquitin domain containing)
- KDR (kinase insert domain receptor)
- LRP2BP (LRP2 binding protein)
- MAP3K13 (mitogen-activated protein kinase kinase kinase 13)
- MAPK14 (mitogen-activated protein kinase 14)
- MCM6 (minichromosome maintenance complex component 6)
- NAA35 (N-alpha-acetyltransferase 35, NatC auxiliary subunit)
- NFATC3 (nuclear factor of activated T cells 3)
- NFE2L2 (NFE2 like bZIP transcription factor 2)
- NRM (nurim)
- OR10J5 (olfactory receptor family 10 subfamily J member 5)
- PAXIP1 (PAX interacting protein 1)
- PDZD2 (PDZ domain containing 2)
- PRDM2 (PR/SET domain 2)
- RALY (RALY heterogeneous nuclear ribonucleoprotein)
- RASSF2 (Ras association domain family member 2)
- SLC9A4 (solute carrier family 9 member A4)
- SMO (smoothened, frizzled class receptor)
- TAAR8 (trace amine associated receptor 8)
- TDRKH (tudor and KH domain containing)
- THPO (thrombopoietin)
- THSD7A (thrombospondin type 1 domain containing 7A)
- TNRC6C (trinucleotide repeat containing adaptor 6C)
- TRPC3 (transient receptor potential cation channel subfamily C member 3)
- VPS13D (vacuolar protein sorting 13 homolog D)
- WDR64 (WD repeat domain 64)
- XIRP2 (xin actin binding repeat containing 2)
